# MT19c compound

Organism: Homo sapiens
Source: Harmonizome dataset CTD Gene-Chemical Interactions
Set type: chemical
Association: gene-chemical associations by manual literature curation
Measurement: association by literature curation

Genes (13):
- MAPK1 (mitogen-activated protein kinase 1)
- CASP3 (caspase 3)
- MAPK8 (mitogen-activated protein kinase 8)
- CASP9 (caspase 9)
- CCND3 (cyclin D3)
- CDKN2A (cyclin dependent kinase inhibitor 2A)
- RAF1 (Raf-1 proto-oncogene, serine/threonine kinase)
- CCND1 (cyclin D1)
- PARP1 (poly(ADP-ribose) polymerase 1)
- PPARG (peroxisome proliferator activated receptor gamma)
- MAPK3 (mitogen-activated protein kinase 3)
- GRB10 (growth factor receptor bound protein 10)
- CDKN1A (cyclin dependent kinase inhibitor 1A)

Link: http://ctdbase.org/detail.go?type=chem&acc=C568376
